microRNA set: RP1-290I10.2
Species: Homo sapiens
Database: miEAA, NPInter mature

microRNAs (5):
hsa-miR-342-3p, hsa-miR-362-5p, hsa-miR-495-3p, hsa-miR-500b-5p, hsa-miR-5688
